Organism: Drosophila melanogaster
Source: Alliance of Genome Resources curated wild-type expression

Genes expressed here (1):
- RluA-1 (RluA pseudouridine synthase 1): (third instar larval stage, in situ reporter) PMID:22114271

Further genes annotated to more specific terms (61):
- ab (abrupt)
- abd-A (abdominal A)
- Abd-B (Abdominal B)
- AdoR (Adenosine receptor)
- bdwf (bedwarfed)
- bon (bonus)
- brat (brain tumor)
- brm (brahma)
- bun (bunched)
- ChAT (Choline acetyltransferase)
- Cirl (Calcium-independent receptor for alpha-latrotoxin)
- ct (cut)
- dar1 (dendritic arbor reduction 1)
- dimm (dimmed)
- elav (embryonic lethal abnormal vision)
- en (engrailed)
- esn (espinas)
- futsch (futsch)
- GABA-B-R1 (metabotropic GABA-B receptor subtype 1)
- GABA-B-R2 (metabotropic GABA-B receptor subtype 2)
- gcm (glial cells missing)
- Gr28a (Gustatory receptor 28a)
- Gr28b (Gustatory receptor 28b)
- Gr33a (Gustatory receptor 33a)
- Gr66a (Gustatory receptor 66a)
- Gr89a (Gustatory receptor 89a)
- Ir56a (Ionotropic receptor 56a)
- Ir76b (Ionotropic receptor 76b)
- kn (knot)
- lola (longitudinals lacking)
- mbl (muscleblind)
- Mical (Molecule interacting with CasL)
- nompC (no mechanoreceptor potential C)
- nub (nubbin)
- pdm2 (POU domain protein 2)
- pdm3 (pou domain motif 3)
- Piezo (piezo)
- ppk (pickpocket)
- ppk26 (pickpocket 26)
- Ret (Ret oncogene)
- Rh6 (Rhodopsin 6)
- RluA-2 (RluA pseudouridine synthase 2)
- robo1 (roundabout 1)
- Rop (Ras opposite)
- Rtca (RNA 3'-terminal phosphate cyclase)
- shep (alan shepard)
- side-VI (sidestep VI)
- SK (small conductance calcium-activated potassium channel)
- sli (slit)
- smid (smallminded)
- sn (singed)
- ss (spineless)
- subdued (subdued)
- Ten-m (Tenascin major)
- Tmc (Transmembrane channel-like)
- tor (torso)
- Trim9 (Tripartite motif containing 9)
- trio (trio)
- TrpA1 (Transient receptor potential cation channel A1)
- tutl (turtle)
- Ubx (Ultrabithorax)

Structure: larval multidendritic neuron
Sensory neuron of the larval peripheral nervous system that has multiple dendrites (Bodmer and Jan, 1987). This includes larval dendritic arborization, bipolar dendrite and tracheal dendrite neurons (Bodmer and Jan, 1987).
Identifier: FBbt:00048285
Parent terms: is a multidendritic neuron; is a primary neuron; is a embryonic/larval sensory neuron; is a larval PNS neuron; part of larval peripheral nervous system
Child terms with annotated genes: larval dorsal multidendritic neuron (31); larval lateral multidendritic neuron (12); larval ventral cluster group multidendritic neuron (21); larval abdominal multidendritic neuron (34); larval tracheal innervating neuron (10); larval multidendritic class I neuron (18); larval multidendritic class II neuron (9); larval multidendritic class III neuron (13); larval multidendritic class IV neuron (34)
